Organism: Rattus norvegicus
Source: SMPDB, Enrichment Map gene sets
Note: members projected from human orthologs

Genes (10):
Cyp11b2, Akr1c1, Cyp21a1, Cyp11b3, Hsd11b2, Akr1d1, Hsd11b1, Hsd3b1, Cyp17a1, Cyp11a1

Pathway: Congenital Lipoid Adrenal Hyperplasia (CLAH) or Lipoid CAH
Identifier: SMP0000371
